Gene set: positive regulation of viral transcription
Species: Homo sapiens
Database: Harmonizome dataset GO Biological Process Annotations 2015
Description: Any process that activates or increases the frequency, rate or extent of viral transcription. (Gene Ontology, GO_0050434)
Link: http://amigo.geneontology.org/amigo/term/GO:0050434
Set type: biological process

Genes (55):
CDK7, ERCC2, POLR2G, ELOB, RSF1, ELOC, SMARCA4, MDFIC, CDK9, POLR2D, JUN, TFAP4, HPN, POLR2B, CHD1, SUPT4H1, POLR2L, ELL, GTF2H1, GTF2H4, GTF2F1, SSRP1, ERCC3, NCBP2, LEF1,
POLR2A, GTF2H3, EP300, NELFA, ELOA, SNW1, ZNF639, PFN1, SP1, SMARCB1, TCEA1, CCNH, GTF2F2, POLR2C, POLR2F, SUPT5H, POLR2J, NCBP1, POLR2I, NELFB, CTDP1, POLR2E, POLR2H, TAF11, SUPT16H,
POLR2K, CCNT1, NELFCD, NELFE, MNAT1
